Organism: Pseudomonas aeruginosa PAO1
Source: Gene Ontology annotations
Aspect: molecular function
Evidence codes: IBA biological aspect of ancestor; IDA direct assay; IEA electronic annotation; IMP mutant phenotype; IPI physical interaction; ISS sequence or structural similarity

Genes annotated directly (22):
- morA (motility regulator): enables, IPI with morA PMID:25447517
- xcpQ (type II secretion system protein D): enables, IPI with xcpQ PMID:24657091
- azu (azurin): enables, IPI with azu PMID:19299503; IPI with azu PMID:21352498
- argA (N-acetylglutamate synthase): enables, IPI with argA PMID:22447897
- PA3455 (hypothetical protein): enables, IPI with PA3455 PMID:19001261
- fimX (protein FimX): enables, IPI with fimX PMID:19679088
- mexA (multidrug resistance protein MexA): enables, IMP PMID:15226509
- aer2 (aerotaxis transducer Aer2): enables, IPI with aer2 PMID:20399181; IPI with aer2 PMID:23424282
- wspR (two-component response regulator): enables, IPI with wspR PMID:18366254
- bphP (phytochrome BphP): enables, IPI with bphP PMID:18799746; IPI with bphP PMID:19720999; IPI with bphP PMID:22002602
- PA3529 (peroxidase): enables, IPI with PA3529 PMID:26278368
- phzM (phenazine-specific methyltransferase): enables, IDA PMID:16946471; IDA PMID:17253782
- hcp1 (protein secretion apparatus assembly protein): enables, IPI with hcp1 PMID:18310321
- PA1204 (NAD(P)H-dependent FMN reductase): enables, IDA PMID:16552139
- pvdQ (acyl-homoserine lactone acylase PvdQ): enables, IPI with pvdQ PMID:20080736
- spoOJ (chromosome partitioning protein): enables, IPI with spoOJ PMID:21531806
- mexR (multidrug resistance operon repressor MexR): enables, IPI with mexR PMID:20616806
- PA0259 (hypothetical protein): enables, IPI with PA0259 PMID:31231326
- guaB (inosine 5'-monophosphate dehydrogenase): enables, IPI with guaB PMID:23643948
- fabI (NADH-dependent enoyl-ACP reductase): enables, ISS
- PA1252 (bifunctional Delta(1)-pyrroline-2-carboxylate/Delta(1)-piperideine-2-carboxylate reductase): enables, IDA PMID:24649405
- sdsA1 (SDS hydrolase SdsA1): enables, IPI with sdsA1 PMID:16684886; IPI with sdsA1 PMID:26823168

Genes annotated directly: enables, IEA (11):
- clpB (chaperone protein ClpB)
- creB (DNA-binding response regulator CreB)
- dnaN (DNA polymerase III subunit beta)
- hupB (DNA-binding protein HU)
- kdpD (two-component sensor KdpD)
- kdpE (two-component response regulator KdpE)
- minE (cell division topological specificity factor MinE)
- PA1750 (phospho-2-dehydro-3-deoxyheptonate aldolase)
- PA2943 (phospho-2-dehydro-3-deoxyheptonate aldolase)
- PA5127 (rRNA methylase)
- uvrD (DNA-dependent helicase II)

Genes annotated directly: enables, IBA (4):
- PA3139 (aspartate aminotransferase)
- pyrG (CTP synthetase)
- PA2268 (hypothetical protein)
- phhC (aromatic amino acid aminotransferase)

Further genes annotated to more specific terms (8):
bioD, grpE, hemF, hpaA, lysS, PA5184, pagL, phoU

GO term: identical protein binding
Binding to an identical protein or proteins.
Identifier: GO:0042802
Synonyms: isoform-specific homophilic binding
Parent terms: is a protein binding
Child terms with annotated genes: protein homodimerization activity (11)
